# Fanconi-Bickel Syndrome

Organism: Rattus norvegicus
Source: PathWhiz, Enrichment Map gene sets
Note: members projected from human orthologs

Genes (12):
Bpgm, Galm, Pkm, Pgk2, Slc2a13, Pfkp, Eno1, Gapdhs, G6pc3, Tpi1l2, Gpi, Aldob

Identifier: PW121892
